Organism: Schizosaccharomyces pombe
Source: PomBase single-locus phenotype annotations

Genes whose perturbation gives this phenotype (5):
- grx2 (glutaredoxin Grx2): grx2+ (wild_type, Overexpression, Enzyme assay data) PMID:15865206; grx2+ (wild_type, Overexpression, Enzyme assay data) PMID:15358115
- grx4 (CIA machinery monothiol glutaredoxin Grx4): grx4+ (wild_type, Overexpression, Enzyme assay data) PMID:16175211
- grx1 (glutaredoxin Grx1): grx1+ (wild_type, Overexpression, Enzyme assay data) PMID:11118633; grx1+ (wild_type, Overexpression, Enzyme assay data) PMID:15358115
- grx3 (CIA machinery monothiol glutaredoxin Grx3): grx3+ (wild_type, Overexpression, Enzyme assay data) PMID:16258244
- grx5 (monothiol glutaredoxin Grx5): grx5+ (wild_type, Overexpression, Enzyme assay data) PMID:16258240

Phenotype: increased glutathione disulfide oxidoreductase activity
A molecular function phenotype in which the observed rate of a glutathione disulfide oxidoreductase activity is increased.
Identifier: FYPO:0003965
Parent terms: is a increased catalytic activity; is a abnormal glutathione disulfide oxidoreductase activity
